promazine
Homo sapiens, DSigDB

Evidence: approved drug, PubChem bioassay activity

Targets (27):
- ADRA1D (adrenoceptor alpha 1D): IC50 0.013 uM
- ADRA2A (adrenoceptor alpha 2A): IC50 0.337 uM
- ADRA2B (adrenoceptor alpha 2B): IC50 0.018 uM
- ADRA2C (adrenoceptor alpha 2C): IC50 0.253 uM
- CHRM1 (cholinergic receptor muscarinic 1): IC50 0.487 uM
- CHRM2 (cholinergic receptor muscarinic 2): IC50 1.089 uM
- CHRM3 (cholinergic receptor muscarinic 3): IC50 0.416 uM
- CHRM4 (cholinergic receptor muscarinic 4): IC50 0.299 uM
- CHRM5 (cholinergic receptor muscarinic 5): IC50 0.064 uM
- CYP1A2 (cytochrome P450 family 1 subfamily A member 2)
- CYP2D6 (cytochrome P450 family 2 subfamily D member 6 (gene/pseudogene)): Potency 0.0501 uM; Potency 0.2512 uM; IC50 0.3 uM
- DRD1 (dopamine receptor D1): IC50 2.464 uM; Potency 5.0119 uM
- DRD2 (dopamine receptor D2): IC50 0.505 uM
- DRD3 (dopamine receptor D3): IC50 0.205 uM
- HIF1A (hypoxia inducible factor 1 subunit alpha): Potency 5.0119 uM
- HRH1 (histamine receptor H1): IC50 0.00344 uM; IC50 2.45471 uM
- HRH2 (histamine receptor H2): IC50 2.858 uM
- HTR2A (5-hydroxytryptamine receptor 2A): IC50 0.023 uM
- HTR2B (5-hydroxytryptamine receptor 2B): IC50 0.347 uM
- HTR2C (5-hydroxytryptamine receptor 2C): IC50 0.099 uM
- HTR6 (5-hydroxytryptamine receptor 6): IC50 0.274 uM
- MAPT (microtubule associated protein tau)
- SIGMAR1 (sigma receptor chaperone 1): IC50 0.271 uM
- SLC22A1 (solute carrier family 22 member 1): IC50 17.2 uM
- SLC6A2 (solute carrier family 6 member 2): IC50 0.013 uM
- SLC6A4 (solute carrier family 6 member 4): IC50 0.086 uM
- TDP1 (tyrosyl-DNA phosphodiesterase 1): Potency 19.9526 uM
